microRNA set: GO0034660 ncrna metabolic process
Species: Homo sapiens
Database: miEAA, miRWalk GO mature

microRNAs (55):
- hsa-miR-25-3p
- hsa-miR-1303
- hsa-miR-24-3p
- hsa-miR-222-3p
- hsa-miR-342-3p
- hsa-let-7b-5p
- hsa-miR-183-5p
- hsa-miR-330-3p
- hsa-miR-196a-5p
- hsa-miR-186-5p
- hsa-miR-27a-3p
- hsa-miR-10a-3p
- hsa-miR-92a-3p
- hsa-miR-193b-3p
- hsa-miR-363-3p
- hsa-miR-200c-3p
- hsa-miR-148b-3p
- hsa-miR-320a-3p
- hsa-miR-769-3p
- hsa-let-7a-5p
- hsa-miR-93-3p
- hsa-miR-192-5p
- hsa-miR-484
- hsa-miR-185-5p
- hsa-miR-301a-3p
- hsa-miR-877-3p
- hsa-miR-1225-5p
- hsa-let-7e-5p
- hsa-miR-28-5p
- hsa-miR-30a-5p
- hsa-miR-296-3p
- hsa-miR-19a-3p
- hsa-miR-421
- hsa-miR-346
- hsa-miR-10a-5p
- hsa-miR-155-5p
- hsa-miR-139-5p
- hsa-miR-34a-5p
- hsa-miR-19b-3p
- hsa-miR-26b-5p
- hsa-miR-125b-5p
- hsa-miR-92b-3p
- hsa-miR-32-5p
- hsa-miR-200a-3p
- hsa-miR-124-3p
- hsa-miR-193a-3p
- hsa-miR-96-5p
- hsa-miR-215-5p
- hsa-miR-149-5p
- hsa-miR-324-5p
- hsa-miR-500a-5p
- hsa-miR-615-3p
- hsa-miR-331-3p
- hsa-let-7c-5p
- hsa-miR-16-5p
